Organism: Homo sapiens
Source: Gene Ontology annotations
Aspect: molecular function
Evidence codes: IBA biological aspect of ancestor; IDA direct assay; IEA electronic annotation; TAS traceable author statement

Genes annotated directly (6):
- AGK: enables, IEA
- CERKL (CERK like autophagy regulator): enables, IBA
- DGKZ: enables, IDA PMID:16286473
- PIK3C2B (phosphatidylinositol-4-phosphate 3-kinase catalytic subunit type 2 beta): enables, IEA
- SPHK1: enables, TAS
- SPHK2: enables, TAS

Further genes annotated to more specific terms (35):
ATM CERK DGKA DGKB DGKD DGKE DGKG DGKH DGKI DGKK DGKQ IPMK PI4K2A PI4K2B PI4KA PI4KB PIK3C2A PIK3C2G PIK3C3 PIK3CA PIK3CB PIK3CD PIK3CG PIK3R1 PIK3R3
PIK3R6 PIKFYVE PIP4K2A PIP4K2B PIP4K2C PIP5K1A PIP5K1B PIP5K1C PIP5KL1 PIPSL

GO term: lipid kinase activity
Catalysis of the phosphorylation of a simple or complex lipid.
Identifier: GO:0001727
Parent terms: is a kinase activity
Child terms with annotated genes: ceramide kinase activity (2); ATP-dependent diacylglycerol kinase activity (11); sphingosine kinase activity (2); phosphatidylinositol kinase activity (26)
